1700017B05Rik
Mus musculus, miEAA, miRTarBase mature

microRNAs (2):
mmu-let-7b-5p, mmu-miR-758-3p
